Solenopsis sp. X: curated Gene Ontology annotations
Source: UniProt-GOA
Evidence codes: ISS sequence or structural similarity

social behavior (biological process, GO:0035176)
- Gp-9 (Pheromone-binding protein Gp-9): involved in, ISS

extracellular region (cellular component, GO:0005576)
- Gp-9: located in, ISS
